Organism: Homo sapiens
Source: Orphanet rare diseases and associated genes

Associated genes (1):
- C12orf57 (chromosome 12 open reading frame 57): disease-causing germline mutation(s), PMID:23453665 PMID:23453666

Disease: Temtamy syndrome
A very rare congenital genetic neurological disorder characterized by agenesis/hypoplasia of corpus callosum with developmental abnormalities, ocular disorders, and variable craniofacial and skeletal abnormalities.
Identifier: ORPHA:1777
Parent terms: is a Syndrome with corpus callosum agenesis/dysgenesis as a major feature; is a Multiple congenital anomalies/dysmorphic syndrome-intellectual disability; is a Genetic syndrome with corpus callosum agenesis/dysgenesis as a major feature; is a Genetic multiple congenital anomalies/dysmorphic syndrome-intellectual disability
